Organism: Homo sapiens
Source: MSigDB 2026.2.Hs, GO biological process

Members (17):
ABCB6 MT2A SCO2 CUTC PRNP ATOX1 CCDC22 SCO1 CP ATP7A ANKRD9 COX19 COMMD1 ARF1 XIAP APP ATP7B

Gene list: GOBP_COPPER_ION_HOMEOSTASIS
copper ion homeostasis
Exact source: GO:0055070
